CTD-2256P15.1
Homo sapiens, miEAA, NPInter mature

microRNAs (12):
- hsa-miR-23a-3p
- hsa-miR-26b-3p
- hsa-miR-3609
- hsa-miR-4446-3p
- hsa-miR-4510
- hsa-miR-4677-3p
- hsa-miR-4739
- hsa-miR-4746-3p
- hsa-miR-4767
- hsa-miR-512-3p
- hsa-miR-6133
- hsa-miR-642b-5p
